tay-sachs disease
Homo sapiens, Harmonizome dataset DISEASES Text-mining Gene-Disease Association Evidence Scores

OMIM mapping confirmed by DO. [SN]. (Human Disease Ontology, DOID_3320)

Set type: disease
Association: gene-disease associations from automated text-mining of biomedical literature
Measurement: association by text-mining

Genes (50):
HEXA, HEXB, HEXD, GM2A, ETFA, SHD, CTSA, GLB1, INTS5, NAGA, ARSA, MS4A4E, GLTP, ARSH, ATCAY, GBA1, PSAP, NEU1, MS4A6A, DARS2, M6PR, ENGASE, ACP2, TWNK, MPI,
NEU2, PANK1, CKAP5, GALC, DPAGT1, AFP, EPHA1, TFEB, GAA, APTX, KIF11, SKAP2, UBR5, GBE1, SACS, SNCB, BIN1, AGL, PICALM, MCOLN1, NPTX2, IGF2R, IDUA, IDS, GALT
